Organism: Homo sapiens
Source: Gene Ontology annotations
Aspect: biological process
Evidence codes: IBA biological aspect of ancestor; IDA direct assay; IEA electronic annotation; IMP mutant phenotype

Genes annotated directly (4):
- EIF4G1 (eukaryotic translation initiation factor 4 gamma 1): involved in, IMP PMID:29062139
- NCK2 (NCK adaptor protein 2): involved in, IBA; IEA
- NCK1 (NCK adaptor protein 1): involved in, IDA PMID:14676213; IBA; IEA
- DDX3X (DEAD-box helicase 3 X-linked): involved in, IMP PMID:29062139

Further genes annotated to more specific terms (1):
- DNAJC3 (DnaJ heat shock protein family (Hsp40) member C3)

GO term: positive regulation of translation in response to endoplasmic reticulum stress
Any process that activates, or increases the frequency, rate or extent of translation as a result of endoplasmic reticulum stress.
Identifier: GO:0036493
Synonyms: positive regulation of translation in response to ER stress
Parent terms: is a positive regulation of translation in response to stress; is a regulation of translation in response to endoplasmic reticulum stress
Child terms with annotated genes: positive regulation of translation initiation in response to endoplasmic reticulum stress (1)
